Organism: Homo sapiens
Source: Rat Genome Database disease ontology annotations
Evidence codes: EXP inferred from experiment; IAGP association of genotype and phenotype; ISS sequence or structural similarity

Genes annotated directly (3):
- XDH (xanthine dehydrogenase): IAGP from ClinVar PMID:10844591; IAGP from ClinVar PMID:16199547; IAGP from ClinVar PMID:17576681; 8 more
- TSC2 (TSC complex subunit 2): IAGP from ClinVar PMID:25741868
- MOCOS (molybdenum cofactor sulfurase): EXP from CTD PMID:29935280; IAGP from ClinVar; IAGP from OMIM; 6 more

Disease: xanthinuria type II
A xanthinuria characterized by deficiency of xanthine dehydrogenase and aldehyde oxidase that has material basis in homozygous or compound heterozygous mutation in the MOCOS gene on chromosome 18q12.
Identifier: DOID:0070453
Synonyms: combined deficiency of xanthine dehydrogenase and aldehyde oxidase; MOCOS-RELATED CONDITION; XAN2; xanthinuria type 2
Parent terms: is a xanthinuria
